Curated Gene Ontology annotations of one organism
Evidence codes: IDA direct assay

D-glucose binding (molecular function, GO:0005536)
- J9PBR3 (Lectin CPL): enables, IDA PMID:22554687

D-mannose binding (molecular function, GO:0005537)
- J9PBR3: enables, IDA PMID:22554687

calcium ion binding (molecular function, GO:0005509)
- J9PBR3: enables, IDA PMID:22554687

manganese ion binding (molecular function, GO:0030145)
- J9PBR3: enables, IDA PMID:22554687

Organism: Bionia pedicellata
